# keratocyst

Organism: Homo sapiens
Source: Harmonizome dataset TISSUES Text-mining Tissue Protein Expression Evidence Scores
Set type: tissue
Association: protein-tissue associations from automated text-mining of biomedical literature
Measurement: association by text-mining

Cysts found in the jaws and arising from epithelium involved in tooth formation. They include follicular cysts (e.g., primordial cyst, dentigerous cyst, multilocular cyst), lateral periodontal cysts, and radicular cysts. They may become keratinized (odontogenic keratocysts). Follicular cysts may give rise to ameloblastomas and, in rare cases, undergo malignant transformation. (BRENDA Tissue and Enzyme Source Ontology, BTO_0005216)

Genes (66):
- PTCH1 (patched 1)
- ARPP21 (cAMP regulated phosphoprotein 21)
- TP53 (tumor protein p53)
- SHH (sonic hedgehog signaling molecule)
- CDH18 (cadherin 18)
- UAP1 (UDP-N-acetylglucosamine pyrophosphorylase 1)
- PCNA (proliferating cell nuclear antigen)
- GLI1 (GLI family zinc finger 1)
- SMO (smoothened, frizzled class receptor)
- IL1A (interleukin 1 alpha)
- KRT6B (keratin 6B)
- KRT17 (keratin 17)
- HOXC13 (homeobox C13)
- KRT10 (keratin 10)
- KRT14 (keratin 14)
- MKI67 (marker of proliferation Ki-67)
- CST11 (cystatin 11)
- CCND1 (cyclin D1)
- MMP8 (matrix metallopeptidase 8)
- GLI2 (GLI family zinc finger 2)
- ACP3 (acid phosphatase 3)
- IVL (involucrin)
- ANKK1 (ankyrin repeat and kinase domain containing 1)
- MMP26 (matrix metallopeptidase 26)
- MED12 (mediator complex subunit 12)
- PTCH2 (patched 2)
- CALB2 (calbindin 2)
- MMP13 (matrix metallopeptidase 13)
- HOPX (HOP homeobox)
- HPSE (heparanase)
- TNC (tenascin C)
- DSE (dermatan sulfate epimerase)
- TNFRSF11B (TNF receptor superfamily member 11b)
- GRIK4 (glutamate ionotropic receptor kainate type subunit 4)
- MMP2 (matrix metallopeptidase 2)
- KRT13 (keratin 13)
- LTF (lactotransferrin)
- DSC3 (desmocollin 3)
- DAND5 (DAN domain BMP antagonist family member 5)
- TNFSF11 (TNF superfamily member 11)
- G6PD (glucose-6-phosphate dehydrogenase)
- PTGER4 (prostaglandin E receptor 4)
- KRT18 (keratin 18)
- CSTB (cystatin B)
- WARS1 (tryptophanyl-tRNA synthetase 1)
- PDPN (podoplanin)
- ALCAM (activated leukocyte cell adhesion molecule)
- FN1 (fibronectin 1)
- NOCT (nocturnin)
- KRT8 (keratin 8)
- MMP1 (matrix metallopeptidase 1)
- AKR1C3 (aldo-keto reductase family 1 member C3)
- TOP3A (DNA topoisomerase III alpha)
- LAP3 (leucine aminopeptidase 3)
- ITGAV (integrin subunit alpha V)
- MMP9 (matrix metallopeptidase 9)
- CD82 (CD82 molecule)
- ENG (endoglin)
- FGF9 (fibroblast growth factor 9)
- EGFR (epidermal growth factor receptor)
- CEACAM6 (CEA cell adhesion molecule 6)
- DEFB4A (defensin beta 4A)
- LORICRIN (loricrin cornified envelope precursor protein)
- PIP (prolactin induced protein)
- MTOR (mechanistic target of rapamycin kinase)
- IL1B (interleukin 1 beta)
